Organism: Homo sapiens
Source: miEAA, NPInter mature

microRNAs (21):
- hsa-miR-1207-3p
- hsa-miR-1257
- hsa-miR-1275
- hsa-miR-1302
- hsa-miR-149-3p
- hsa-miR-16-1-3p
- hsa-miR-1914-3p
- hsa-miR-200b-3p
- hsa-miR-200c-3p
- hsa-miR-202-3p
- hsa-miR-339-3p
- hsa-miR-369-3p
- hsa-miR-421
- hsa-miR-429
- hsa-miR-489-3p
- hsa-miR-491-3p
- hsa-miR-541-3p
- hsa-miR-574-3p
- hsa-miR-646
- hsa-miR-654-3p
- hsa-miR-892a

microRNA set: CLIP2
